Organism: Homo sapiens
Source: Enrichr library Rare Diseases AutoRIF ARCHS4 Predictions
Set type: genes associated with a disease
Resource: https://amp.pharm.mssm.edu/geneshot/

Genes (200):
ABCC1, ABCD1, ABL1, ACIN1, ACTN1, ACTN4, AKT1, AKT1S1, ANAPC2, ANKRD52, AP1B1, AP3D1, AP5Z1, APH1A, ARFGAP1, ARHGEF11, ARHGEF2, ATN1, ATXN2L, ATXN7L3, B4GALT5, BAG6, BAX, BCAR1, BCL3,
BLTP2, CALR, CANT1, CAPNS1, CARM1, CCAR2, CCDC71, CDC42BPB, CENPB, CHMP4B, CHPF2, CIC, CLCN7, CLPTM1, CLUH, CMTR1, CNOT12, CNOT3, CTSZ, CYFIP1, DAPK3, DCAF15, DLST, DNM2, DOT1L,
DVL3, EHD1, EIF3B, EIF4G1, ERF, FBRS, FBXL19, FLII, FLNA, FSCN1, FURIN, GAA, GAK, GALNT2, GANAB, GATAD2A, GCN1, GNAI2, GNB1, GNB2, GPR107, GRAMD1A, GRINA, GRN, HDLBP,
HELZ2, HIRA, HNRNPL, HNRNPUL1, HTT, ICAM1, IER3, INF2, INPPL1, INTS1, IRAK1, ISY1-RAB43, KDM5C, KHSRP, KLF16, LAMP1, LASP1, LMNA, LMNB2, LRP10, LRRC59, MAFG, MAN2B1, MAPKAPK2, METRNL,
MGAT1, MGAT4B, MICALL1, MINK1, MMP14, MOGS, MYH9, MYO1C, MYO9B, NACC1, NCOR2, NDST1, NECTIN2, NELFB, NFE2L1, NFKB2, NIBAN2, NOP9, NPLOC4, NUCB1, OGFR, P4HB, PCNX3, PFKFB3, PHRF1,
PIEZO1, PIM3, PKM, PLCB3, PLEKHM2, PLXNB2, PNPLA6, PPARD, PPP1R12C, PPP6R1, PRKCSH, PRRC2A, PTBP1, PTPA, PTPN1, PTPN23, RAB35, RAB5C, RAD23B, RAPGEF1, RELB, REXO1, RNF19B, SART1, SBF1,
SBNO2, SCAF1, SCRIB, SDF4, SEC16A, SEC61A1, SELENON, SENP3, SEPTIN9, SH3BP5L, SLC39A7, SLC4A2, SMG5, SPHK1, SPSB1, SRC, STRN4, SUPT5H, SUPT6H, SURF4, SYMPK, SZRD1, TAOK2, TBC1D9B, TFE3,
TICAM1, TLN1, TMEM127, TMEM259, TMEM63B, TNIP1, TPM4, TRAF1, TRAF7, TRIM25, TRIM28, TRIP10, TTYH3, U2AF2, UBE2Z, UPF1, USF2, WDR1, WDR81, XAB2, YKT6, ZC3H12A, ZC3H7B, ZDHHC5, ZNF865

Set: Extracranial germ cell tumor childhood
